Gene set: P31/FUJ
Species: Homo sapiens
Database: Enrichr library DepMap CRISPR GeneDependency CellLines 2023
Set type: genes whose CRISPR knockout reduces the fitness of a cancer cell line
Resource: https://depmap.org/

Genes (494):
AARS2, ABHD17A, ACACA, ACTR5, ADAT2, ADAT3, ADSS2, AGAP9, AK2, AKT1, ALAD, ALAS1, ALG12, ALG3, ALG9, AMY2A, ANKRD17, ANTXRL, AQP7, ARF6, ARHGEF5, ARID2, ARL8B, ARMC10, ATAD5,
ATIC, ATMIN, ATP13A1, ATP1B3, ATP5ME, ATP5MG, ATP5PF, ATP5PO, ATXN10, AURKAIP1, BCL2, BCS1L, BRD7, BRMS1, BRPF1, C18ORF21, C1QTNF9, C9orf78, CAB39, CAD, CADM4, CBFB, CCDC106, CCDC6, CCND2,
CCND3, CDIN1, CDK5RAP3, CDK6, CDS2, CEBPA, CENPB, CEP43, CEP55, CEP85, CEP97, CHCHD3, CHD8, CHKA, CHTF18, CHTF8, CIT, CITED2, CLEC18B, CNN2, CNOT9, COA5, COA7, COASY, COG2,
COG4, COQ2, COQ5, COX10, COX11, COX15, COX4I1, COX5B, COX6B1, COX6C, COXFA4, CPNE7, CPOX, CRAMP1, CTBP1, CTC1, CWC25, CXCL1, CXCL2, CYC1, CYP2A13, CYP4F11, DCPS, DDI2, DDX1,
DDX19A, DDX28, DHODH, DHX30, DHX35, DICER1, DLST, DNAJB11, DNLZ, DOT1L, DPM1, DPM3, DPY19L2, DPY30, DRAP1, DROSHA, DSCC1, EARS2, EEFSEC, EFR3A, EGLN2, EIF5AL1, EIF5B, ELAVL1, ELOF1,
EMC1, ENO1, EP300, ERAL1, ERCC4, EXO1, EXOC6, FAAP24, FAF2, FAM50A, FANCA, FANCF, FANCI, FANCL, FANCM, FARS2, FBXO7, FH, FIG4, FLI1, FPGS, GALP, GART, GATB, GATC,
GET4, GFI1, GFM1, GJC3, GLRX3, GLRX5, GNB2, GNG5, GOLGA6D, GOLGA7, GPAT2, GPATCH1, GSDMA, GTF2I, H2AC21, H2AC7, H3C4, HARS2, HCCS, HECTD1, HERC1, HMBS, HMGN1, HNRNPA1, HNRNPA1L2,
HSD17B10, HSD17B12, HSP90AB1, HSPA14, HUS1, ICMT, IFITM2, IFNA21, IGLON5, IMMT, IMPDH2, IPMK, IPPK, IRF2BP2, ISCA1, ITPK1, KAT7, KATNB1, KCTD5, KDELR1, KDM1A, KDM8, KDSR, KIF14, KIF18B,
KMT2A, KRT33A, KRTAP10-1, KRTAP10-9, KRTAP19-3, KRTAP4-3, KRTAP4-4, KRTAP4-8, KRTAP5-1, KRTAP5-3, LARS2, LCE1B, LCN10, LDB1, LGALS9, LGALS9B, LMO2, LRRC37A2, LYL1, MACIR, MAFG, MANF, MAP2K2, MAPKAP1, MARCHF5,
MCMBP, MEAF6, MED10, MED13L, MED15, MED16, MED19, MED23, MED24, MED7, METTL1, METTL17, MICOS10, MICOS13, MIMS1, MIOS, MLLT1, MMGT1, MRE11, MRPL12, MRPL14, MRPL15, MRPL16, MRPL17, MRPL18,
MRPL20, MRPL22, MRPL23, MRPL24, MRPL28, MRPL3, MRPL44, MRPL47, MRPL48, MRPL50, MRPL51, MRPL58, MRPS15, MRPS17, MRPS18B, MRPS2, MRPS25, MRPS26, MRPS27, MRPS28, MRPS35, MRPS6, MRPS7, MRPS9, MSL1,
MT1G, MTA2, MTG1, MTHFD1, MYB, MYBL2, MZF1, NAA35, NAF1, NAMPT, NDUFA13, NDUFA9, NDUFB4, NDUFS3, NFE2L1, NGLY1, NMNAT1, NPEPPS, NR2C2AP, NRAS, NSMCE1, NSUN4, NUTM2A, ODR4, OR10A4,
OR10H1, OR1E2, OR2M7, OR4C46, OR4N2, OR6C6, ORC2, ORC3, PARS2, PCM1, PDCD6, PDCL, PDS5A, PDSS1, PET117, PF4, PFAS, PGM3, PI4KB, PICALM, PIK3R5, PMVK, PNISR, POLE3, POLE4,
POLG, POLG2, POLR1G, POM121, POT1, PPA2, PPCDC, PPCS, PPP1R1A, PPP6C, PRAMEF20, PRB2, PRCC, PRDM10, PRDX2, PREX1, PRKAR1A, PRORP, PSMD10, PSMD9, PSME2, PSMF1, PSMG1, PSTK, PTCD1,
PTMS, PTPN6, PTTG1, QRSL1, RAF1, RANBP1, RAP2A, RARS2, RBSN, RCE1, RCOR1, RER1, REV3L, RFK, RHBDF1, RHOA, RHOF, RICTOR, ROCK2, RPIA, RPL41, RTRAF, SAMD4B, SCG5, SCYL1,
SDHA, SDHAF2, SDHB, SEC62, SEPHS2, SEPSECS, SETDB1, SHOC2, SIGLEC11, SINHCAF, SLC20A1, SLC25A19, SLC25A38, SLC39A10, SLC3A2, SLC4A7, SLC7A1, SLC7A5, SLIRP, SMARCAL1, SMARCD1, SNRPA, SOWAHC, SP1, SPAST,
SPATA31A7, SPI1, SPTLC2, SPTSSA, SRRD, SSBP1, SSBP3, STEAP3, STMN1, STN1, SUZ12, SYNCRIP, TADA1, TADA3, TAF13, TAF1D, TAF5L, TAFAZZIN, TDG, TEFM, TEN1, TERF2IP, TFAP4, TGFBRAP1, THAP5,
TMEM167A, TMEM41B, TMX2, TNFRSF8, TNPO1, TOX4, TPK1, TPRKB, TRIT1, TRMT1, TRMT10C, TRMT6, TRMT61A, TRUB2, TSLIG3B, TTLL11, TUBB4B, TUFM, TWNK, UBA5, UBE2G2, UBE2S, UBE2T, UBR5, UFC1,
UFL1, UFM1, UFSP2, ULK3, UMPS, UNC50, UQCR10, UQCRB, UQCRQ, UROS, USE1, USP18, UTP14A, UXS1, VAC14, VCPIP1, VDAC2, VEZT, VMA21, VPS16, VPS45, VPS52, VPS54, VPS8, VTI1B,
WAPL, WARS2, WASHC2C, WDR4, WDR59, WDR73, XRCC2, YEATS2, YIPF5, YJEFN3, YME1L1, ZBTB12, ZC3H3, ZEB2, ZFP36L2, ZMYM3, ZNF417, ZNF91, ZNF98
